Organism: Homo sapiens
Source: Enrichr library Rare Diseases GeneRIF Gene Lists
Set type: genes associated with a disease
Resource: https://www.ncbi.nlm.nih.gov/gene/about-generif

Genes (19):
- BRCA1 (BRCA1 DNA repair associated)
- BRCA2 (BRCA2 DNA repair associated)
- CD274 (CD274 molecule)
- CTNNB1 (catenin beta 1)
- CTNNBIP1 (catenin beta interacting protein 1)
- DICER1 (dicer 1, ribonuclease III)
- ERBB2 (erb-b2 receptor tyrosine kinase 2)
- H2AC20 (H2A clustered histone 20)
- H2BC21 (H2B clustered histone 21)
- HMGA2 (high mobility group AT-hook 2)
- KRAS (KRas proto-oncogene, GTPase)
- MKI67 (marker of proliferation Ki-67)
- PPP2R1A (protein phosphatase 2 scaffold subunit Aalpha)
- PTEN (phosphatase and tensin homolog)
- SATB2 (SATB homeobox 2)
- TACSTD2 (tumor associated calcium signal transducer 2)
- TNFRSF21 (TNF receptor superfamily member 21)
- TP53 (tumor protein p53)
- TUBB3 (tubulin beta 3 class III)

Set: Ovarian carcinosarcoma
